TG(20:3(5Z,8Z,11Z)/22:4(7Z,10Z,13Z,16Z)/18:3(9Z,12Z,15Z))
Homo sapiens, Harmonizome dataset HMDB Metabolites of Enzymes

Link: http://www.hmdb.ca/metabolites/HMDB51258
Set type: metabolite
Association: protein-metabolite associations by manual literature curation
Measurement: association by literature curation

Genes (34):
- PNPLA4 (patatin like domain 4, phospholipase and triacylglycerol lipase)
- LIPG (lipase G, endothelial type)
- CPT2 (carnitine palmitoyltransferase 2)
- LIPA (lipase A, lysosomal acid type)
- CPT1B (carnitine palmitoyltransferase 1B)
- PNPLA3 (patatin like domain 3, 1-acylglycerol-3-phosphate O-acyltransferase)
- CD36 (CD36 molecule (CD36 blood group))
- CEL (carboxyl ester lipase)
- PNLIPRP2 (pancreatic lipase related protein 2 (gene/pseudogene))
- PLB1 (phospholipase B1)
- APOA5 (apolipoprotein A5)
- DGAT2 (diacylglycerol O-acyltransferase 2)
- LIPC (lipase C, hepatic type)
- PNLIP (pancreatic lipase)
- PNLIPRP1 (pancreatic lipase related protein 1)
- P4HB (prolyl 4-hydroxylase subunit beta)
- APOA1 (apolipoprotein A1)
- APOA4 (apolipoprotein A4)
- APOE (apolipoprotein E)
- MGLL (monoglyceride lipase)
- APOC3 (apolipoprotein C3)
- MOGAT2 (monoacylglycerol O-acyltransferase 2)
- APOB (apolipoprotein B)
- CES1 (carboxylesterase 1)
- MOGAT1 (monoacylglycerol O-acyltransferase 1)
- LIPF (lipase F, gastric type)
- SLC27A1 (solute carrier family 27 member 1)
- MTTP (microsomal triglyceride transfer protein)
- DGAT1 (diacylglycerol O-acyltransferase 1)
- LPL (lipoprotein lipase)
- CETP (cholesteryl ester transfer protein)
- CPT1A (carnitine palmitoyltransferase 1A)
- LIPE (lipase E, hormone sensitive type)
- MOGAT3 (monoacylglycerol O-acyltransferase 3)
